# EGR3 (early growth response 3)

Organism: Homo sapiens
Source: ChEA3, GTEx co-expression library
Content: the 300 genes whose expression follows the factor's most closely across GTEx samples

Co-expressed genes (300):
KLF4, LY6G6C, BPIFC, WFDC5, ALOXE3, LGALSL, DMKN, RNF227, ABCA12, GJB4, KRT80, ACER1, AADACL2, SERPINA12, NKPD1, DLX5, ETV3, ABHD12B, LIPM, POU2F3, TMEM45A, KRTDAP, NIPAL4, THEM5, PSAPL1,
ELOVL4, ALOX12B, DEGS1, DSC1, SERPINB7, TINCR, GAN, EPHB6, LIPK, POF1B, CASP14, LYPD5, LINC02247, EFNA3, CTNNBIP1, IFFO2, KRT10, SIK1, ADGRF2P, KLK5, KPLCE, DSG1, GSDMA, GJB3, KRT77,
KLC3, SDR9C7, GATA3, HS3ST6, LORICRIN, TGM5, KCNK7, CLDN1, ASPRV1, CDSN, SBSN, KRT1, BLMH, FLG2, CLEC2A, ADGRF4, HOXC13-AS, IGFL3, KPRP, DLX3, IL37, TUFT1, PLA2G4F, SPTLC3, TLCD3A,
PLA2G4E, TMPRSS13, CALML5, HR, LGALS7, COL17A1, PLA2G2F, RDH12, LAMB4, FGF22, CDHR1, KLK7, EDDM13, XKRX, ATP6V1C2, FLG, TREX2, HOPX, FOXN1, PKP1, RORA, ANKRD35, LONRF1, UNC93A, LCE2B,
KLRF2, GAL3ST4, LCE1C, SPTSSB, IGFL2, TNS4, LRIT2, IL20RA, CYP4F22, LCE1B, DSC3, C3orf52, SERPINB5, LINC01805, SLC46A2, PARD6G, LCE1A, TFAP2A, LYPD6B, C5orf46, SLC10A6, LINC00640, ZNF750, RNF39, PERP,
PPP1R13L, CARD18, TET3, NLRP10, OVCH2, TMEM86A, NDEL1, SLC39A2, LCE5A, KRT23, DSP, AHNAK2, PNPLA1, UGT3A2, LCE6A, IL36RN, WNT3, ACAD9, PLA2G4E-AS1, MYC, TRPM1, LCE2C, MLANA, MIDEAS, SP6,
CD207, BICD2, CENPP, OR5P2, IL36B, OR5P3, BNIPL, LINC00504, IL20RB, IL38, NECTIN4, LINC02067, LINC01254, C6orf15, BCL11B, TRPV3, TNFRSF19, SERPINB8, LRP4-AS1, TRIM35, SACK1C, SERPINB12, CERS3, WNT16, DNASE1L2,
TYR, LINC01550, LCE1F, SPPL3, EXPH5, RAPGEFL1, ZNF273, SDR42E1, MLIP-IT1, LCE2D, SACK1G, KRT14, ACVR2A, CD1A, PPP1R14C, ZNF385A, OVOL1-AS1, APCDD1, POU3F1, TFAP2C, DCT, RAB40C, SNX21, IL36R, SACK1B,
CAMSAP3, EPHX3, TP63, LAMTOR4, WEE1, TRIM29, CCL27, FBXO27, CDX4, IDE, LINC00681, C2CD4D, SMAD5-AS1, JUP, CST6, LCE4A, CASZ1, DEGS2, CPA4, PNLIPRP3, LCE2A, METRNL, IL17RE, GJB5, HELT,
WNT7B, FAM110A, LINC00592, ATP7A, SYT8, EFNA5, LINC01527, PGLYRP3, LCE1D, CAPNS2, PGLYRP4, CYP27C1, LCE1E, EEF2K, HNRNPA1P33, RDH13, IRF6, BCL11A, FBXW7, RALBP1, PTPN13, ANKFN1, KRT2, MAGI1-IT1, XG,
XCR1, COL7A1, ACVR1B, CARD14, EPHB3, NR1D1, NDFIP2, LINC01679, IER2, DAPL1, FGFR3, EGLN3, MYCL, RTN4RL1, VANGL2, EGFR, SPINT3, KLF3, AVPI1, LINC02560, FOSB, CWH43, AACS, ARHGEF5, ALDH3B2,
LMNA, KLHL18, CLTB, TMEM254, STARD5, EGR2, DAAM1, ATP13A5, HLA-DQB2, BTBD16, KRT73-AS1, FBXO28, GLTP, DLX4, ITPRIP, EFNA4, NIPAL1, IRX3, PHLDB3, ANKK1, WNT4, TOP6BL, GPNMB, THBD, BARD1
